Newfoundland cone-rod dystrophy
Xenopus laevis, Alliance of Genome Resources disease annotations

A cone-rod dystrophy that has material basis in homozygous or compound heterozygous mutation in the RLBP1 gene on chromosome 15q26.

Identifier: DOID:0111015
Synonyms: NFRCD
Parent terms: is a cone-rod dystrophy; is a retinitis pigmentosa
Evidence codes: IEA electronic annotation

Associated genes (2):
- rlbp1.L (retinaldehyde binding protein 1 L homeolog): implicated via orthology, IEA based on RLBP1 (Hsa)
- rlbp1.S (retinaldehyde binding protein 1 S homeolog): implicated via orthology, IEA based on RLBP1 (Hsa)
